Organism: Homo sapiens
Source: Alliance of Genome Resources disease annotations
Evidence codes: IAGP association of genotype and phenotype; IEA electronic annotation

Associated genes (1):
- AP5Z1 (adaptor related protein complex 5 subunit zeta 1): implicated, IAGP | implicated via orthology, IEA based on Ap5z1 (Mmu)

Disease: hereditary spastic paraplegia 48
A hereditary spastic paraplegia that has material basis in mutation in the AP5Z1 gene on chromosome 7p22.1.
Identifier: DOID:0110800
Synonyms: autosomal recessive spastic paraplegia 48; autosomal recessive spastic paraplegia type 48; spastic paraplegia 48; SPG48
Parent terms: is a autosomal recessive disease; is a hereditary spastic paraplegia
